# TAF7_ENCODE

Organism: Homo sapiens
Source: Enrichr library ENCODE and ChEA Consensus TFs from ChIP-X
Set type: target genes near binding peaks of a transcription factor in ChIP experiments

Genes (640):
ACADM, ACBD6, ACSL3, ADARB1, ADAT2, AEN, AGPAT4, AHCTF1, ALG3, ALKBH2, ALKBH5, AMD1, ANAPC1, ANKHD1, ANKHD1-EIF4EBP3, ANP32E, AP2S1, AP3S2, APLP2, ARHGAP4, ARID1A, ARL15, ARL4A, ARL5A, ARL6IP6,
ARRDC3, ASH1L, ATF4, ATG14, ATP5MF, ATP5MF-PTCD1, ATXN7L2, BCL2L13, BCLAF1, BEX4, BFAR, BKGD, BMS1, BMS1P4, BORCS8, BORCS8-MEF2B, BPHL, BRIX1, C12orf57, C17orf75, C21orf58, C8orf33, CALM2, CAPRIN1, CAPZA1,
CBX3, CBX5, CCDC59, CCDC80, CCNI, CCNL1, CDC123, CDC6, CDK13, CEP95, CETN3, CHD2, CHEK1, CIAPIN1, CITED2, CKB, CKS2, CLSPN, CLTC, CNBP, CNPY4, COG4, COPS4, COQ3, COQ5,
COQ9, CORO1C, CPLX2, CPPED1, CPSF2, CREG1, CSKMT, CSNK1G3, CSTF3, CTNNB1, CYCS, DALRD3, DDIT3, DDX1, DDX39B, DDX3X, DDX46, DDX5, DDX55, DDX6, DESI2, DMTF1, DNAJB4, DNAJC7, DNAJC9,
DNAJC9-AS1, DOLK, DPM1, DPY19L4, DRC8, DUSP1, DYRK1A, E2F3, ECE2, EEF1A1, EEF1G, EEF2, EGR1, EIF1, EIF2B1, EIF2B5, EIF2D, EIF3D, EIF3E, ENO1, ENO1-AS1, EPB41L4A-AS1, EPCIP-AS1, ETAA1, EZH2,
FAM117A, FAM24A, FAM3C, FAM53C, FASN, FOS, FOXJ3, FSCN1, FTL, FUS, GABPB1, GABPB1-IT1, GART, GAS5, GATC, GCN1, GEMIN7, GEMIN8P4, GLCCI1, GPBP1L1, GPCPD1, GSS, GSTCD, GTF2H3, GTF3C3,
GTF3C5, H1-10, H1-10-AS1, H1-2, H1-3, H1-4, H1-5, H2AC11, H2AC12, H2AC13, H2AC15, H2AC16, H2AC17, H2AC20, H2AC21, H2AC4, H2AC6, H2AC7, H2AC8, H2AX, H2AZ1, H2BC11, H2BC12, H2BC13, H2BC15,
H2BC17, H2BC21, H2BC4, H2BC5, H2BC7, H2BC8, H2BC9, H3-3B, H3C10, H3C12, H3C2, H3C4, H3C7, H4C11, H4C12, H4C2, H4C3, H4C5, H4C8, H4C9, HAPSTR1, HBP1, HDLBP, HEXIM1, HIRA,
HMGA1, HMGB2, HMGN1, HMGN2, HNRNPA1, HNRNPA1P10, HNRNPA2B1, HNRNPA3, HNRNPAB, HNRNPF, HNRNPH1, HNRNPH3, HNRNPU, HPCA, HS2ST1, HSF2BP, HSP90AB1, HSPA5, HSPA8, HTR5A, IBA57, IER5, INSM2, INTS12, INTS14,
INTS15, INTS5, INTS6, IPO9, IRF2BP2, ITFG1, ITGB5, JRK, JUN, JUNB, JUND, KANSL2, KAT6A, KBTBD4, KCNQ1OT1, KCTD10, KDM1A, KDM5C, KEAP1, KIF27, KLF6, KMT2E, L1CAM, LIN9, LINC00052,
LMNB1, LOC100268168, LOC100507217, LOC100507250, LOC100630918, LOC256880, LOC440600, LOC648691, LRP6, LRRC37A3, LSM14A, MAF1, MAN2C1, MAPK6, MAT2A, MATR3, MCEE, MCM4, MCU, MED23, MEPCE, METAP2, METTL25, MFSD11, MGME1,
MIR1292, MIR17HG, MIR191, MIR3143, MIR3153, MIR3175, MIR3188, MIR3190, MIR3191, MIR320A, MIR425, MIR4738, MIR636, MIR7-3, MIR7-3HG, MITD1, MMADHC, MNAT1, MOCS3, MORC3, MPHOSPH10, MRPL1, MRPL20, MRPL30, MRPL39,
MRPL40, MRPL48, MRPL58, MTF2, MYH7B, MYL12A, MYLIP, NABP1, NACA, NADK2, NDUFA7, NDUFAF1, NDUFAF3, NDUFB1, NDUFS3, NDUFS7, NEAT1, NIPBL, NKIRAS1, NKIRAS2, NOL10, NOM1, NOP56, NPAS4, NPLOC4,
NRDC, NSL1, NUDT5, NUP107, NUP188, NUP54, NXF1, OCIAD1, ODC1, OGA, OGT, OSBPL3, OTUB1, PABPC1, PABPC4, PAIP1, PARP2, PAXBP1, PBLD, PCF11, PCIF1, PCNT, PDCD2, PDLIM5, PEX12,
PEX3, PHIP, PHKB, PNRC2, POLDIP3, POLR2A, POLR2L, POLR3D, POU2F3, PPDPF, PPP1CC, PPP1R8, PPP4R3A, PRAME, PRDX1, PRKDC, PSCA, PSMB1, PSMC3, PSMD8, PTGES3, PTP4A1, PUM1, RAB34, RAB5A,
RABEP1, RABGGTB, RACK1, RAD1, RAD17, RAD23A, RAD23B, RBBP6, RBM14, RBM14-RBM4, RBM15, RBM28, RBM34, RBM39, RFXANK, RIBC1, RNF6, RNU11, RNU12, RNU4ATAC, RPL10, RPL11, RPL13, RPL13A, RPL13AP5,
RPL15, RPL17, RPL17-C18orf32, RPL23A, RPL26L1, RPL27, RPL27A, RPL28, RPL29, RPL3, RPL31, RPL32, RPL35, RPL35A, RPL36, RPL37, RPL37A, RPL38, RPL4, RPL41, RPL5, RPL6, RPL7L1, RPLP0, RPLP1,
RPPH1, RPRD1B, RPRD2, RPS10, RPS10-NUDT3, RPS12, RPS13, RPS14, RPS15, RPS15A, RPS16, RPS19, RPS2, RPS20, RPS21, RPS24, RPS26, RPS27, RPS28, RPS3, RPS3A, RPS4X, RPS6, RPS7, RPS8,
RPSA, RPTOR, RRP15, RRP1B, SAR1B, SART1, SAV1, SCARNA2, SDCBP, SDE2, SEC24C, SELENOF, SEPTIN2, SEPTIN7, SETD5, SF3B3, SFT2D2, SHARPIN, SLC16A6, SLC16A9, SLC1A5, SLC30A6, SLC38A2, SLC39A10, SLC39A13,
SLC3A2, SLC71A1, SLC9A1, SLTM, SMC1A, SNAI1, SNHG1, SNHG12, SNHG15, SNHG29, SNHG32, SNHG4, SNHG5, SNHG6, SNHG7, SNHG8, SNHG9, SNORA13, SNORA16A, SNORA17A, SNORA17B, SNORA24, SNORA3A, SNORA44, SNORA57,
SNORA6, SNORA61, SNORA64, SNORA70, SNORA71D, SNORA78, SNORA7A, SNORA80B, SNORA9, SNORD101, SNORD110, SNORD12B, SNORD15A, SNORD16, SNORD18A, SNORD1C, SNORD2, SNORD25, SNORD26, SNORD27, SNORD28, SNORD29, SNORD42B, SNORD43, SNORD44,
SNORD45A, SNORD45C, SNORD46, SNORD48, SNORD49A, SNORD49B, SNORD50A, SNORD50B, SNORD54, SNORD55, SNORD58A, SNORD58B, SNORD60, SNORD68, SNORD74, SNORD75, SNORD76, SNORD77, SNORD95, SNRNP27, SNRNP70, SNRPB, SNRPD1, SNRPG, SNX5,
SON, SRP54, SRRM3, SRSF2, SRSF7, SSBP1, SSR4P1, ST7L, STX16, STX16-NPEPL1, SYNRG, TAF12, TAF15, TAF1D, TAF3, TAF4, TAF5, TAF6, TAF9, TATDN3, TBP, TFRC, THADA, TJAP1, TLCD1,
TMA16, TMEM238, TMEM242, TMEM259, TMEM69, TNPO3, TOB1, TOMM6, TOP3B, TOR1AIP1, TP53, TPI1P2, TRA2A, TRA2B, TRAF7, TRIAP1, TRIM28, TRIR, TSC1, TSLIG3B, TSPAN4, TTC21B, TTI1, TTI2, TUBA1B,
TUBA1C, TUBB4B, UBA3, UBAP2, UBC, UBE2L3, UBE3B, UBIAD1, UNK, USP15, VPS26C, WDR1, WDR74, WRAP53, XKR7, XPO1, XPO7, YAE1, YDJC, YTHDF2, ZBTB10, ZBTB37, ZBTB4, ZC3H10, ZC3H12A,
ZC3H6, ZC3HC1, ZCCHC4, ZCWPW1, ZNF326, ZNF391, ZNF398, ZNF425, ZNF460, ZNF544, ZNF627, ZNF770, ZNF79, ZWILCH, ZYX
